# peptidyl-tyrosine phosphorylation

Organism: Homo sapiens
Source: Harmonizome dataset GO Biological Process Annotations 2025
Set type: biological process
Association: gene-biological process associations from curated gene annotations
Measurement: association by literature curation

The phosphorylation of peptidyl-tyrosine to form peptidyl-O4'-phospho-L-tyrosine. (Gene Ontology, GO_0018108)

Genes (59):
- ABI2 (abl interactor 2)
- ABI3 (ABI family member 3)
- ABL1 (ABL proto-oncogene 1, non-receptor tyrosine kinase)
- ABL2 (ABL proto-oncogene 2, non-receptor tyrosine kinase)
- ALK (ALK receptor tyrosine kinase)
- BLK (BLK proto-oncogene, Src family tyrosine kinase)
- BTK (Bruton tyrosine kinase)
- CSF1R (colony stimulating factor 1 receptor)
- DDR1 (discoidin domain receptor tyrosine kinase 1)
- DDR2 (discoidin domain receptor tyrosine kinase 2)
- DYRK1A (dual specificity tyrosine phosphorylation regulated kinase 1A)
- EFEMP1 (EGF-like fibulin extracellular matrix protein 1)
- EGFR (epidermal growth factor receptor)
- EPHA1 (EPH receptor A1)
- EPHA3 (EPH receptor A3)
- EPHA4 (EPH receptor A4)
- EPHB2 (EPH receptor B2)
- ERBB2 (erb-b2 receptor tyrosine kinase 2)
- ERBB4 (erb-b2 receptor tyrosine kinase 4)
- FER (FER tyrosine kinase)
- FES (FES proto-oncogene, tyrosine kinase)
- FGFR1 (fibroblast growth factor receptor 1)
- FGFR2 (fibroblast growth factor receptor 2)
- FGFR4 (fibroblast growth factor receptor 4)
- FGR (FGR proto-oncogene, Src family tyrosine kinase)
- FLT1 (fms related receptor tyrosine kinase 1)
- FLT3 (fms related receptor tyrosine kinase 3)
- FLT4 (fms related receptor tyrosine kinase 4)
- FYN (FYN proto-oncogene, Src family tyrosine kinase)
- HCK (HCK proto-oncogene, Src family tyrosine kinase)
- IFNL4 (interferon lambda 4 (gene/pseudogene))
- IGF1R (insulin like growth factor 1 receptor)
- IL15 (interleukin 15)
- IL21 (interleukin 21)
- INSR (insulin receptor)
- JAK2 (Janus kinase 2)
- JAK3 (Janus kinase 3)
- KDR (kinase insert domain receptor)
- LCK (LCK proto-oncogene, Src family tyrosine kinase)
- LTK (leukocyte receptor tyrosine kinase)
- LYN (LYN proto-oncogene, Src family tyrosine kinase)
- MAPK3 (mitogen-activated protein kinase 3)
- NTRK1 (neurotrophic receptor tyrosine kinase 1)
- PDGFB (platelet derived growth factor subunit B)
- PDGFRA (platelet derived growth factor receptor alpha)
- PDGFRB (platelet derived growth factor receptor beta)
- PIBF1 (progesterone immunomodulatory binding factor 1)
- PKDCC (protein kinase domain containing, cytoplasmic)
- PRLR (prolactin receptor)
- PTK2 (protein tyrosine kinase 2)
- PTK2B (protein tyrosine kinase 2 beta)
- PTK6 (protein tyrosine kinase 6)
- PTPN6 (protein tyrosine phosphatase non-receptor type 6)
- RELN (reelin)
- SRC (SRC proto-oncogene, non-receptor tyrosine kinase)
- SRMS (src-related kinase lacking C-terminal regulatory tyrosine and N-terminal myristylation sites)
- SYK (spleen associated tyrosine kinase)
- TTBK1 (tau tubulin kinase 1)
- ZAP70 (zeta chain of T cell receptor associated protein kinase 70)

Link: http://amigo.geneontology.org/amigo/term/GO:0018108
